Relations of Homo sapiens H2BC11 in curated interaction databases, through Pathway Commons

H2BC11 interacts with ACACA (BioGRID) [PMID 24981860]; ACE2 (BioGRID) [PMID 36057605]; ACTR5 (IntAct) [PMID 29643506]; ADARB1 (BioGRID) [PMID 32433965]; ADNP (BioGRID) [PMID 24981860]; AKT1 (BioGRID) [PMID 36736316]; AKT2 (BioGRID) [PMID 36736316]; ANLN (BioGRID) [PMID 31586073]; ANP32E (IntAct) [PMID 24463511]; APEX1 (BIND) [PMID 15674341]; APLF (BioGRID) [PMID 26186194]; ARHGAP24 (BioGRID) [PMID 36168627]; ASPM (IntAct) [PMID 28436967]; ATF2 (BIND) [PMID 15546613]; BRD4 (BioGRID) [PMID 32416067]; BTF3 (BioGRID) [PMID 33644029]; CBX1 (IntAct/BioGRID) [PMID 24981860]; CD81 (BioGRID) [PMID 23463506]; CENPA (IntAct/DIP) [PMID 21743476]; CFDP1 (IntAct/BioGRID) [PMID 24981860]; CHMP4B (BioGRID) [PMID 31586073]; CIT (BioGRID) [PMID 31586073]; CREB1 (IntAct/BioGRID) [PMID 25609649]; CTNNB1 (BIND) [PMID 15735679]; DAXX (IntAct/BioGRID) [PMID 24981860].
H2BC11 interacts with DDB1 (IntAct) [PMID 31142837]; DDB2 (IntAct) [PMID 31142837]; DDX5 (BIND) [PMID 15660129]; DTX3L (BioGRID) [PMID 26479788]; E2F1 (BIND) [PMID 11799066, 11799067, 12629508, 12808131]; E2F4 (BIND) [PMID 11799066, 11799067, 15525513, 15782160]; ECT2 (BioGRID) [PMID 31586073]; EP300 (BIND) [PMID 11314031]; ESR2 (BioGRID) [PMID 29509190]; FAM24B (BioGRID) [PMID 33961781]; FANCD2 (BioGRID) [PMID 31180492]; FGA (IntAct/BioGRID) [PMID 28514442, 33961781]; FGB (IntAct/BioGRID) [PMID 28514442, 33961781]; FGG (IntAct/BioGRID) [PMID 28514442, 33961781]; FN1 (IntAct/BioGRID) [PMID 19738201]; H2AB2 (BioGRID) [PMID 33961781]; H2AB3 (BioGRID) [PMID 33961781]; H2AC11 (BioGRID) [PMID 33961781]; H2AC13 (BioGRID) [PMID 33961781]; H2AC15 (BioGRID) [PMID 33961781]; H2AC16 (BioGRID) [PMID 33961781]; H2AC17 (BioGRID) [PMID 33961781]; H2AC18 (BioGRID) [PMID 33961781]; H2AC19 (BioGRID) [PMID 33961781]; H2AC4 (IntAct/DIP/BioGRID) [PMID 20498094, 21743476, 27248496, 29643506, 30287617, 30733384 and 2 more].
H2BC11 interacts with H2AC8 (IntAct/DIP/BioGRID) [PMID 20498094, 21743476, 27248496, 29643506, 30287617, 30733384 and 2 more]; H2AX (IntAct/BioGRID) [PMID 24981860]; H2AZ1 (IntAct) [PMID 24463511]; H2BC1 (BioGRID) [PMID 26186194, 33961781]; H2BC10 (BioGRID) [PMID 33961781]; H2BC3 (BioGRID) [PMID 27248496]; H2BC4 (BioGRID) [PMID 33961781]; H2BC6 (BioGRID) [PMID 33961781]; H2BC7 (BioGRID) [PMID 33961781]; H2BC8 (BioGRID) [PMID 33961781]; H3-3A (IntAct/BioGRID) [PMID 24981860, 30287617, 30733384]; H3-3B (IntAct/BioGRID) [PMID 24981860, 30287617, 30733384]; H3-4 (IntAct/DIP) [PMID 20498094]; H3C1 (IntAct/DIP/BioGRID) [PMID 20498094, 21743476, 29643506, 31142837, 33961781]; H3C10 (IntAct/DIP/BioGRID) [PMID 20498094, 21743476, 29643506, 31142837, 33961781]; H3C11 (IntAct/DIP/BioGRID) [PMID 20498094, 21743476, 29643506, 31142837, 33961781]; H3C12 (IntAct/DIP/BioGRID) [PMID 20498094, 21743476, 29643506, 31142837, 33961781]; H3C2 (IntAct/DIP/BioGRID) [PMID 20498094, 21743476, 29643506, 31142837, 33961781]; H3C3 (IntAct/DIP/BioGRID) [PMID 20498094, 21743476, 29643506, 31142837, 33961781]; H3C4 (IntAct/DIP/BioGRID) [PMID 20498094, 21743476, 29643506, 31142837, 33961781]; H3C6 (IntAct/DIP/BioGRID) [PMID 20498094, 21743476, 29643506, 31142837, 33961781]; H3C7 (IntAct/DIP/BioGRID) [PMID 20498094, 21743476, 29643506, 31142837, 33961781]; H3C8 (IntAct/DIP/BioGRID) [PMID 20498094, 21743476, 29643506, 31142837, 33961781]; H4C1 (BIND/IntAct/DIP/BioGRID) [PMID 15688035, 20498094, 21743476, 24981860, 27248496, 29643506 and 3 more]; H4C11 (BIND/IntAct/DIP/BioGRID) [PMID 15688035, 20498094, 21743476, 24981860, 27248496, 29643506 and 3 more].
H2BC11 interacts with H4C12 (BIND/IntAct/DIP/BioGRID) [PMID 15688035, 20498094, 21743476, 24981860, 27248496, 29643506 and 3 more]; H4C13 (BIND/IntAct/DIP/BioGRID) [PMID 15688035, 20498094, 21743476, 24981860, 27248496, 29643506 and 3 more]; H4C14 (BIND/IntAct/DIP/BioGRID) [PMID 15688035, 20498094, 21743476, 24981860, 27248496, 29643506 and 3 more]; H4C15 (BIND/IntAct/DIP/BioGRID) [PMID 15688035, 20498094, 21743476, 24981860, 27248496, 29643506 and 3 more]; H4C16 (BIND/IntAct/DIP/BioGRID) [PMID 15688035, 20498094, 21743476, 24981860, 27248496, 29643506 and 3 more]; H4C2 (BIND/IntAct/DIP/BioGRID) [PMID 15688035, 20498094, 21743476, 24981860, 27248496, 29643506 and 3 more]; H4C3 (BIND/IntAct/DIP/BioGRID) [PMID 15688035, 20498094, 21743476, 24981860, 27248496, 29643506 and 3 more]; H4C4 (BIND/IntAct/DIP/BioGRID) [PMID 15688035, 20498094, 21743476, 24981860, 27248496, 29643506 and 3 more]; H4C5 (BIND/IntAct/DIP/BioGRID) [PMID 15688035, 20498094, 21743476, 24981860, 27248496, 29643506 and 3 more]; H4C6 (BIND/IntAct/DIP/BioGRID) [PMID 15688035, 20498094, 21743476, 24981860, 27248496, 29643506 and 3 more]; H4C8 (BIND/IntAct/DIP/BioGRID) [PMID 15688035, 20498094, 21743476, 24981860, 27248496, 29643506 and 3 more]; H4C9 (BIND/IntAct/DIP/BioGRID) [PMID 15688035, 20498094, 21743476, 24981860, 27248496, 29643506 and 3 more]; HBA1 (IntAct/BioGRID) [PMID 28514442]; HBA2 (IntAct/BioGRID) [PMID 28514442]; HBB (IntAct/BioGRID) [PMID 28514442, 33961781]; HDAC1 (BIND) [PMID 15674334]; HEXIM1 (BioGRID) [PMID 29845934]; HMGN4 (BioGRID) [PMID 33961781]; HSPA1A (BioGRID) [PMID 32687490]; HSPA1B (BioGRID) [PMID 32687490]; HSPA7 (BioGRID) [PMID 32687490]; ICAM1 (BioGRID) [PMID 23463506]; IGSF8 (BioGRID) [PMID 23463506]; INO80 (IntAct) [PMID 29643506]; INO80B (IntAct) [PMID 29643506].
H2BC11 interacts with JMJD6 (IntAct/BioGRID) [PMID 23455924]; JUN (BIND) [PMID 15546613]; KBTBD4 (BioGRID) [PMID 33417871]; KDM5A (BIND) [PMID 15949438]; KIF14 (BioGRID) [PMID 31586073]; KIF20A (BioGRID) [PMID 31586073]; KIF23 (BioGRID) [PMID 31586073]; KRR1 (BioGRID) [PMID 33961781]; LARP7 (BioGRID) [PMID 29845934]; LOX (HPRD) [PMID 12686141]; LOXL2 (BioGRID) [PMID 31409639]; MACROH2A2 (BioGRID) [PMID 33961781]; MAP1B (BioGRID) [PMID 35777956]; MAPT (IntAct) [PMID 26269332, 32812023]; MAX (BIND) [PMID 12808131]; MCM2 (BioGRID) [PMID 25963833]; MCM5 (BioGRID) [PMID 25963833]; MDM2 (IntAct/BioGRID) [PMID 28514442, 33961781]; MED1 (BIND) [PMID 15989967]; MED21 (BIND) [PMID 15989967]; MEPCE (BioGRID) [PMID 29845934]; MITF (BIND) [PMID 15716956]; MOSPD2 (IntAct) [PMID 29858488]; MYC (BIND) [PMID 12808131, 15856024]; NAP1L4 (BioGRID) [PMID 24981860].
H2BC11 interacts with NAP1L5 (BioGRID) [PMID 24981860]; NLRP7 (BioGRID) [PMID 33838681]; NUPR1 (BioGRID) [PMID 32780723]; PAF1 (IntAct/BioGRID) [PMID 24981860]; PARP9 (BioGRID) [PMID 26479788]; PAX3 (BIND) [PMID 15688035]; PDHA1 (IntAct/BioGRID) [PMID 29128334]; PER2 (BioGRID) [PMID 35122331]; PIAS1 (BioGRID) [PMID 34537242]; PINK1 (BioGRID) [PMID 31300519]; POLR2A (BIND) [PMID 15899964]; POLRMT (BIND) [PMID 16079853]; PPIE (BioGRID) [PMID 24981860]; PPM1G (IntAct/BioGRID) [PMID 24981860, 28330616]; PRC1 (BioGRID) [PMID 31586073]; PRDM16 (BioGRID) [PMID 30462309]; PRKCB (IntAct/BioGRID) [PMID 31980649]; PSMD14 (BioGRID) [PMID 30745168]; RB1 (BIND) [PMID 12629508, 15716956, 15949438]; RBL2 (BIND) [PMID 15525513, 15949438]; REC8 (BioGRID) [PMID 24981860]; REST (BioGRID) [PMID 27976729]; RHOBTB1 (BIND) [PMID 15949438]; RIN3 (BioGRID) [PMID 32552912]; RIOK1 (BioGRID) [PMID 21081503].
H2BC11 interacts with RNF123 (BioGRID) [PMID 29676528]; RNF38 (BioGRID) [PMID 35568845]; RPS6KA3 (IntAct/BioGRID) [PMID 31980649]; RUVBL1 (IntAct) [PMID 29643506]; RUVBL2 (IntAct) [PMID 29643506]; SGO2 (BioGRID) [PMID 26186194]; SIRT7 (BioGRID) [PMID 22586326]; SMARCA4 (BIND) [PMID 15780937]; SP1 (BIND) [PMID 11314031, 15674334]; SP3 (BIND) [PMID 11314031]; SPANXN2 (BioGRID) [PMID 32296183]; SPIN2B (BioGRID) [PMID 26186194]; SSRP1 (IntAct/BioGRID) [PMID 24981860]; STAT1 (BioGRID) [PMID 26479788]; SUPT16H (BioGRID) [PMID 24981860]; TAF1 (BIND) [PMID 12808131, 15899964]; TAF4B (BIND) [PMID 15601843]; TLX3 (IntAct/BioGRID) [PMID 20211142]; TMPO (BioGRID) [PMID 28902428]; TOP3B (IntAct/BioGRID) [PMID 24981860]; TP53 (BIND) [PMID 15660129, 15674334, 15856012, 15989967, 16009130]; TP63 (BIND) [PMID 15856012]; TP73 (BIND) [PMID 15856012, 15893728]; TPT1 (BioGRID) [PMID 28846114]; TRIM37 (BioGRID) [PMID 33194618].
H2BC11 interacts with TRIM67 (BioGRID) [PMID 36215168]; USP48 (IntAct/BioGRID) [PMID 28514442, 33903120, 33961781]; VCAM1 (IntAct/BioGRID) [PMID 19738201]; VIRMA (BioGRID) [PMID 29507755]; WDR5 (BioGRID) [PMID 33022573]; WDR76 (BioGRID) [PMID 27248496]; ZBTB17 (BIND) [PMID 15856024, 16142238]; ZBTB7A (BioGRID) [PMID 26446488]; ZNF514 (IntAct/BioGRID) [PMID 24981860]; ZRANB1 (BioGRID) [PMID 35944360].
H2BC11 is affected by double-stranded DNA (IntAct) [PMID 14681455, 20498094, 21812398, 24311584, 26694698]; double-stranded DNA fragment (IntAct) [PMID 14681455, 18097444, 23324462].
H2BC11 is in a complex with CENPA (IntAct) [PMID 14681455, 18097444, 23324462]; H2AC4 (IntAct) [PMID 14681455, 18097444, 20498094, 21812398, 23324462, 26694698]; H2AC8 (IntAct) [PMID 14681455, 18097444, 20498094, 21812398, 23324462, 26694698]; H2AZ1 (IntAct) [PMID 14681455, 24311584]; H2AZ2 (IntAct) [PMID 14681455, 24311584]; H3-4 (IntAct) [PMID 14681455, 20498094]; H3C1 (IntAct) [PMID 14681455, 21812398, 24311584]; H3C10 (IntAct) [PMID 14681455, 21812398, 24311584]; H3C11 (IntAct) [PMID 14681455, 21812398, 24311584]; H3C12 (IntAct) [PMID 14681455, 21812398, 24311584]; H3C13 (IntAct) [PMID 14681455, 26694698]; H3C14 (IntAct) [PMID 14681455, 26694698]; H3C15 (IntAct) [PMID 14681455, 26694698]; H3C2 (IntAct) [PMID 14681455, 21812398, 24311584]; H3C3 (IntAct) [PMID 14681455, 21812398, 24311584]; H3C4 (IntAct) [PMID 14681455, 21812398, 24311584]; H3C6 (IntAct) [PMID 14681455, 21812398, 24311584]; H3C7 (IntAct) [PMID 14681455, 21812398, 24311584]; H3C8 (IntAct) [PMID 14681455, 21812398, 24311584]; H4C1 (IntAct) [PMID 14681455, 18097444, 20498094, 21812398, 23324462, 24311584 and 1 more]; H4C11 (IntAct) [PMID 14681455, 18097444, 20498094, 21812398, 23324462, 24311584 and 1 more]; H4C12 (IntAct) [PMID 14681455, 18097444, 20498094, 21812398, 23324462, 24311584 and 1 more]; H4C13 (IntAct) [PMID 14681455, 18097444, 20498094, 21812398, 23324462, 24311584 and 1 more]; H4C14 (IntAct) [PMID 14681455, 18097444, 20498094, 21812398, 23324462, 24311584 and 1 more]; H4C15 (IntAct) [PMID 14681455, 18097444, 20498094, 21812398, 23324462, 24311584 and 1 more].
H2BC11 is in a complex with H4C16 (IntAct) [PMID 14681455, 18097444, 20498094, 21812398, 23324462, 24311584 and 1 more]; H4C2 (IntAct) [PMID 14681455, 18097444, 20498094, 21812398, 23324462, 24311584 and 1 more]; H4C3 (IntAct) [PMID 14681455, 18097444, 20498094, 21812398, 23324462, 24311584 and 1 more]; H4C4 (IntAct) [PMID 14681455, 18097444, 20498094, 21812398, 23324462, 24311584 and 1 more]; H4C5 (IntAct) [PMID 14681455, 18097444, 20498094, 21812398, 23324462, 24311584 and 1 more]; H4C6 (IntAct) [PMID 14681455, 18097444, 20498094, 21812398, 23324462, 24311584 and 1 more]; H4C8 (IntAct) [PMID 14681455, 18097444, 20498094, 21812398, 23324462, 24311584 and 1 more]; H4C9 (IntAct) [PMID 14681455, 18097444, 20498094, 21812398, 23324462, 24311584 and 1 more].